Organism: Escherichia coli K-12
Source: Gene Ontology annotations
Aspect: molecular function
Further genes annotated only to more specific terms: 430
Evidence codes: IDA direct assay; IEA electronic annotation

Genes annotated directly (1):
- rapZ (RNase adaptor protein RapZ): enables, IDA PMID:32065419

Genes annotated directly: enables, IEA (13):
agaS, alsR, diaA, frlB, glmS, gmhA, gutQ, kdsD, murQ, murR, pgi, yebK, yfhH

GO term: carbohydrate derivative binding
Binding to a carbohydrate derivative.
Identifier: GO:0097367
Parent terms: is a binding
Child terms with annotated genes: lipopolysaccharide binding (4); nucleoside binding (3); glycosaminoglycan binding (9); ribonucleotide binding (415); purine deoxyribonucleotide binding (1); pyrimidine deoxyribonucleotide binding (1); fructose-6-phosphate binding (1)
